# regulation of RNA splicing

Organism: Xenopus tropicalis
Source: Gene Ontology annotations
Aspect: biological process
Evidence codes: IBA biological aspect of ancestor; IEA electronic annotation; ISS sequence or structural similarity

Any process that modulates the frequency, rate or extent of RNA splicing, the process of removing sections of the primary RNA transcript to remove sequences not present in the mature form of the RNA and joining the remaining sections to form the mature form of the RNA.

Genes annotated directly (6):
- rbfox1 (RNA binding fox-1 homolog 1): acts upstream of or within, IEA
- znf326 (zinc finger protein 326): acts upstream of or within, ISS
- esrp1 (epithelial splicing regulatory protein 1): acts upstream of or within, ISS; IEA | involved in, IBA
- rbfox3 (RNA binding fox-1 homolog 3): acts upstream of or within, IEA
- rbfox2 (RNA binding fox-1 homolog 2): acts upstream of or within, IEA
- snrnp70 (small nuclear ribonucleoprotein, U1 70kDa subunit): acts upstream of or within, ISS; IEA

Genes annotated directly: involved in, IBA (27):
- akap17a (A-kinase anchoring protein 17A)
- rbm12b (RNA binding motif protein 12B gene 1)
- znf638 (zinc finger protein 638)
- rbm20 (RNA binding motif protein 20)
- clk3 (CDC like kinase 3)
- ptbp2 (polypyrimidine tract binding protein 2)
- grsf1 (G-rich RNA sequence binding factor 1)
- ptbp1 (polypyrimidine tract binding protein 1)
- rbm12b.2 (RNA binding motif protein 12B gene 2)
- rbm38 (RNA binding motif protein 38)
- mbnl2 (muscleblind-like splicing regulator 2)
- hnrnph3 (heterogeneous nuclear ribonucleoprotein H3)
- hnrnpll (heterogeneous nuclear ribonucleoprotein L like)
- mbnl3 (muscleblind-like splicing regulator 3)
- hnrnph1 (heterogeneous nuclear ribonucleoprotein H1)
- ptbp3 (polypyrimidine tract binding protein 3)
- clk2 (CDC like kinase 2)
- ahnak2 (AHNAK nucleoprotein 2)
- clk1 (CDC like kinase 1)
- rbm12 (RNA binding motif protein 12)
- zc3h10 (zinc finger CCCH-type containing 10)
- ahnak3 (neuroblast differentiation-associated protein AHNAK 3)
- prx (periaxin)
- mbnl1 (muscleblind like splicing regulator 1)
- aff2 (AF4/FMR2 family member 2)
- ahnak (AHNAK nucleoprotein)
- hnrnpl (heterogeneous nuclear ribonucleoprotein L)

Further genes annotated to more specific terms (40):
- arglu1 (arginine and glutamate rich 1)
- celf1 (CUGBP Elav-like family member 1)
- celf2 (CUGBP, Elav-like family member 2)
- celf3 (CUGBP, Elav-like family member 3)
- celf4 (CUGBP, Elav-like family member 4)
- celf5 (CUGBP Elav-like family member 5)
- dyrk1a (dual specificity tyrosine-(Y)-phosphorylation regulated kinase 1A)
- eif4a3 (eukaryotic translation initiation factor 4A3, gene 1)
- ern1 (endoplasmic reticulum to nucleus signaling 1)
- ern2 (endoplasmic reticulum to nucleus signaling 2)
- fmr1 (fragile X messenger ribonucleoprotein 1)
- habp4 (hyaluronan binding protein 4)
- hnrnpk (heterogeneous nuclear ribonucleoprotein K)
- khdrbs1 (KH domain containing, RNA binding, signal transduction associated 1)
- khdrbs2 (KH domain containing, RNA binding, signal transduction associated 2)
- khdrbs3 (KH domain containing, RNA binding, signal transduction associated 3)
- larp7 (La ribonucleoprotein domain family member 7)
- ncoa4 (nuclear receptor coactivator 4)
- nova1 (neuro-oncological ventral antigen 1)
- nova2 (neuro-oncological ventral antigen 2)
- nsrp1 (nuclear speckle splicing regulatory protein 1)
- pcbp2 (poly(rC) binding protein 2)
- puf60 (poly(U) binding splicing factor 60KDa)
- qki (QKI, KH domain containing, RNA binding)
- rbm15 (RNA binding motif protein 15)
- rbm15b (RNA binding motif protein 15B)
- rbm22 (RNA binding motif protein 22)
- rbm24 (RNA binding motif protein 24)
- rbm25 (RNA binding motif protein 25)
- rbm5 (RNA binding motif protein 5)
- rbm7 (RNA binding motif protein 7)
- rbm8a (RNA binding motif protein 8A)
- smu1 (SMU1, DNA replication regulator and spliceosomal factor)
- son (SON DNA binding protein)
- srrm1 (serine and arginine repetitive matrix 1)
- srsf10 (serine/arginine-rich splicing factor 10)
- srsf3 (serine/arginine-rich splicing factor 3)
- tia1 (TIA1 cytotoxic granule-associated RNA binding protein)
- wtap (WT1 associated protein)
- ythdc1 (YTH N6-methyladenosine RNA binding protein C1)

Identifier: GO:0043484
Parent terms: is a regulation of gene expression; is a regulation of primary metabolic process
Regulates: regulates RNA splicing
Child terms with annotated genes: negative regulation of RNA splicing (2); positive regulation of RNA splicing (6); regulation of mRNA splicing, via spliceosome (38)
